Disease: Macrostomia
Species: Homo sapiens
Database: DisGeNET, all sources
UMLS: C0024433
Class: Congenital Abnormality

Score 0.3 or more (4):
- ACTG1 (actin gamma 1)
- FRAS1 (Fraser extracellular matrix complex subunit 1)
- PTCH2 (patched 2)
- SPECC1L (sperm antigen with calponin homology and coiled-coil domains 1 like)

Score 0.1 to 0.3 (143):
UBE2A, TWIST2, ACTB, ADSL, AGA, ATIC, ATP6V1B2, ATRX, BRAF, CDC42, CENPF, DDX11, DHCR7, DPYD, ELN, FBN1, GPC4, FOXG1, MTOR, FUCA1, GALNS, GJB2, GPC3, GLB1, GNS,
GTF2I, HNRNPH2, IDUA, INSR, KCNH1, KCNJ8, LIG4, LIMK1, MECP2, MGAT2, NONO, ROR2, PIK3CA, PMM2, MAP2K1, PSPH, RAF1, DPF2, RFC2, RPS6KA3, SALL1, SET, SMARCA2, SMARCA4, SMARCB1,
SMARCC2, SMARCE1, SOX4, SOX11, SSR4, CDKL5, STXBP1, TALDO1, TCF4, TCOF1, UBE3A, CLIP2, ZNF148, RNF113A, BRPF1, ARID1A, TRRAP, CUL4B, OFD1, PPM1D, AP1S2, BAZ1B, AP4M1, TRIP12, NRXN1,
PIGL, POLR1C, GABBR2, GTF2IRD1, SKIC3, ADAMTSL2, IFT140, PTDSS1, MED12, HDAC6, ABCC9, HUWE1, CD96, SF3B4, IRX5, STAG1, SEC23A, AP4B1, RAI1, ZMYND11, WDR4, SRCAP, AP4S1, ERLIN2, NTNG1,
POGZ, KDM6B, PACS2, RPGRIP1L, MED13L, AP4E1, PIGN, SETBP1, TBL2, ANKRD11, KCNK4, POLR1D, DACT1, ACTL6B, LARP7, TMCO1, QRICH1, NSUN2, MKS1, TMEM70, PACS1, MBD5, GATAD2B, ARID1B, HECW2,
CC2D2A, ZSWIM6, NXN, SNIP1, ALG9, PGAP1, KLHL15, ASXL3, WDR73, PIGY, UBE3B, TMEM67, STRADA, B3GLCT, ARID2, FLCN, NALCN, SH3PXD2B

Score below 0.1, mostly text-mined (1):
DLG3
